# pou5f1

Organism: Homo sapiens
Source: Harmonizome dataset GeneRIF Biological Term Annotations
Set type: biological term
Association: gene-biological term associations from literature-supported statements describing functions of genes
Measurement: association by literature curation

POU class 5 homeobox 1. This gene encodes a transcription factor containing a POU homeodomain that plays a key role in embryonic development and stem cell pluripotency. Aberrant expression of this gene in adult tissues is associated with tumorigenesis. This gene can participate in a translocation with the Ewing's sarcoma gene on chromosome 21, which also leads to tumor formation. Alternative splicing, as well as usage of alternative AUG and non-AUG translation initiation codons, results in multiple isoforms. One of the AUG start codons is polymorphic in human populations. Related pseudogenes have been identified on chromosomes 1, 3, 8, 10, and 12. [provided by RefSeq, Oct 2013] (NCBI Entrez Gene Database, 5460)

Genes (22):
- CGA (glycoprotein hormones, alpha polypeptide)
- CTNNB1 (catenin beta 1)
- ETS2 (ETS proto-oncogene 2, transcription factor)
- FZD5 (frizzled class receptor 5)
- GATA3 (GATA binding protein 3)
- GATA6 (GATA binding protein 6)
- GDF11 (growth differentiation factor 11)
- IGF1R (insulin like growth factor 1 receptor)
- MMP2 (matrix metallopeptidase 2)
- MSTN (myostatin)
- NANOG (Nanog homeobox)
- POU2F1 (POU class 2 homeobox 1)
- POU5F1 (POU class 5 homeobox 1)
- POU5F1B (POU class 5 homeobox 1B)
- RASSF1 (Ras association domain family member 1)
- SEMA6A (semaphorin 6A)
- SMAD2 (SMAD family member 2)
- SMAD3 (SMAD family member 3)
- SOX2 (SRY-box transcription factor 2)
- TCF19 (transcription factor 19)
- WNT8B (Wnt family member 8B)
- WWP2 (WW domain containing E3 ubiquitin protein ligase 2)
